Set: MP_ABNORMAL_RESPIRATION
Species: Mus musculus
Database: MSigDB 2026.2.Mm, Mammalian Phenotype Ontology
Description: anomaly in the movement of gases into and out of the lung
Exact source: MP:0001943

Members (616):
Abca1, Abca3, Abcg5, Acan, Ace2, Ache, Ackr3, Ada, Adam17, Adamts18, Adamts2, Adamts7, Adamtsl2, Adgrf5, Adk, Adora1, Adora3, Adra2b, Aff4, Agl, Aldh1a3, Aldoc, Alk, Alpl, Anxa1,
Ap4e1, Apbb1ip, Apoe, Aqp5, Arap1, Arhgap5, Arid4a, Arl6, Asap1, Asb4, Ascl1, Atf2, Atoh1, Atp1a2, Atp1a3, Atp2a1, Atp2b1, Atp7a, Bach2, Bag6, Barx1, Bdnf, Bloc1s6, Bmper, Bpnt2,
Braf, Bsg, Btbd7, C3ar1, C9orf72, Cacna1a, Cadps, Calca, Caprin1, Card11, Carm1, Casp4, Catsper3, Cav1, Cby1, Cc2d1a, Ccn2, Ccr1, Ccr2, Ccr3, Ccr4, Cdh26, Cdk5, Cdk7, Cdkn1c,
Cebpa, Celsr3, Ces1c, Cftr, Chd2, Chrnb2, Chrne, Chrng, Chst11, Cilk1, Cisd2, Clca1, Clcn7, Clec1b, Clip3, Clock, Clp1, Cngb3, Col11a1, Col1a1, Col25a1, Col27a1, Col2a1, Col4a1, Col5a2,
Col6a1, Cox4i2, Cpa3, Cpeb2, Cpeb4, Crb3, Crhr1, Crppa, Crybb3, Cul7, Cux1, Cxcr2, Cyld, Cyp1a2, Cyp26b1, Cyth4, Dach1, Dbnl, Dbt, Dbx1, Dcaf15, Dcaf8, Dcc, Ddi2, Derl2,
Dgkd, Dhcr7, Dis3l2, Disp1, Dlg1, Dlx2, Dlx5, Dmrt2, Dnah11, Dnah5, Dnai1, Dnm1l, Dph1, Dpp4, Drd2, Dscam, Dsg3, Dvl3, E2f3, Ecel1, Edaradd, Edn2, Ednra, Ednrb, Eef2kmt,
Efemp2, Egfr, Egln1, Egr2, Eif4e2, Elk3, Eng, Enpp1, Ep300, Epas1, Epc2, Epo, Eps15l1, Eps8l1, Erbb2, Erbb3, Exph5, Eya3, Fam120c, Fam167a, Fam219a, Fam221a, Fas, Fat3, Fbln1,
Fbn1, Fbxo45, Fbxw7, Fbxw8, Fendrr, Fgf10, Fgf18, Fgf9, Fgfr2, Fgfr3, Fgfrl1, Fkbp1a, Fkbp8, Flnb, Flnc, Fnip1, Foxc1, Foxd1, Foxf1, Foxg1, Foxi3, Foxm1, Foxp2, Foxp3, Fras1,
Frrs1l, Fscn1, Fst, Fstl1, Fut8, Fzd3, Gad1, Gba1, Gcn1, Gfi1b, Git1, Git2, Gja1, Glce, Gli3, Glra1, Gls, Gnas, Gnb1, Gnl2, Gorab, Gpank1, Gphn, Gpr4, Gpsm1,
Grem1, Grin1, Grk5, Gsc, Gskip, Gstcd, Gsx2, Gt(ROSA)26Sor, Gtf2ird1, Gyg1, Hat1, Hc, Hck, Hcrt, Hells, Hey2, Hhip, Hif1an, Higd1c, Hmgn5, Hmox2, Hnf4g, Hopx, Hormad2, Hoxa1,
Hoxa5, Hoxb2, Hoxb4, Hspa5, Hspg2, Hycc1, Icam2, Ifng, Igf1, Igf1r, Igf2r, Ighmbp2, Ihh, Il10, Il13, Il13ra1, Il17rb, Il33, Il4, Il4ra, Il5, Il6, Ilf3, Inpp5d, Inppl1,
Insm1, Irx1, Isl2, Ism1, Itga9, Itgb4, Itgb6, Itpa, Jag2, Jak1, Jarid2, Kat2a, Kcna2, Kcnj2, Kcnj3, Kcnk5, Kcnn3, Kdm6a, Kif1b, Kif5a, Kifbp, Kit, Kl, Klf7, Klk4,
Krtap8-1, Ky, Lactb2, Lama2, Lamc2, Lamp3, Lbr, Ldb3, Lepr, Lgr5, Lmna, Lmnb1, Lmnb2, Lmod2, Lpar2, Lpcat1, Lrp2, Lrp4, Lta, Ltb4r1, Ltbp3, Ltbp4, Ltn1, Lyz2, Madd,
Mafb, Man1a2, Mapk6, Mapk8ip3, Marchf8, Matr3, Mcm2, Mcrip1, Mdfi, Mdfic, Mecp2, Meg3, Met, Mfap4, Mia3, Mir199a-2, Mir34a, Mks1, Mmut, Mn1, Morf4l1, Mpig6b, Mpl, Mpp1, Msx1,
Mtm1, Muc4, Muc5b, Musk, Mycbp2, Mycn, Myd88, Myf5, Myf6, Myh11, Mylpf, Mymx, Myog, Nabp2, Nadsyn1, Nalcn, Napa, Ndn, Ndst1, Ndufs4, Nedd4l, Nell1, Nemf, Neu1, Nfib,
Ngfr, Nipal3, Nkx2-1, Nkx3-2, Nmnat2, Nmral1, Nos1, Nos3, Nosip, Npas3, Npsr1, Nr3c1, Nrg1, Nrxn1, Ntrk2, Nubp1, Nucks1, Nudt19, Odad2, Oga, Ola1, Olig2, Olig3, Or51e2, P2rx2,
P2ry14, Pald1, Pamr1, Parl, Parp12, Pask, Pax3, Pax6, Pax9, Pbx3, Pcmt1, Pdgfa, Pdgfb, Pdgfra, Pdpn, Pds5a, Pds5b, Pex10, Pex13, Pex5, Pfn4, Phf14, Phox2a, Phox2b, Phpt1,
Pias1, Pitx3, Pkd1, Pkdcc, Pkhd1, Pknox2, Pla2g4a, Plaa, Plagl1, Plcb2, Plppr5, Pnck, Polb, Pou3f1, Ppme1, Prdm16, Prdm8, Prkab1, Prkcq, Prkn, Prop1, Prox1, Prrx1, Prx, Ptbp2,
Ptgdr, Ptger2, Ptges3, Pth1r, Pthlh, Ptpn6, Rab38, Raf1, Rapsn, Rarb, Rb1, Rcn3, Rhot1, Riox2, Ripply2, Rmrp, Rnf213, Robo1, Robo3, Ror1, Ror2, Rora, Rspo2, Runx2, Runx3,
Rxfp2, Ryr1, Sall3, Scg5, Scn10a, Scn1a, Scn2a, Scn4a, Scn8a, Scnn1a, Scube3, Selenon, Semg1, Sepsecs, Serpinb3a, Serpinb9, Setd7, Sfn, Sftpa1, Sftpb, Sftpc, Sftpd, Sgca, Sgcd, Sgcg,
Sim2, Sirt1, Six1, Skor2, Slc12a5, Slc17a6, Slc23a2, Slc27a4, Slc32a1, Slc38a2, Slc5a3, Slc5a7, Slc6a9, Slco4c1, Slit3, Smpd1, Smpd3, Snap25, Snx5, Sox10, Sox11, Sox14, Sox2, Sox5, Sox6,
Sox9, Sp3, Sp7, Spag17, Spata6, Spred1, Srrm4, Sstr4, Stard7, Stat6, Stim1, Sting1, Stk10, Stk40, Suco, Sulf2, Syt17, Taar6, Tacr1, Tars1, Tbce, Tbx1, Tbx18, Tbx21, Tbx22,
Tbxa2r, Tcf15, Tcf21, Tcof1, Tgfa, Tgfb2, Tgfb3, Th, Thap11, Thpo, Thrb, Ticam1, Tie1, Timp3, Tlr2, Tlr3, Tlr4, Tlx3, Tmem38b, Tmtc3, Tnfaip6, Tnfrsf1a, Tnfrsf1b, Tnni3, Tnrc6c,
Top2b, Tph1, Tph2, Tpp1, Tpsg1, Traf4, Traj18, Trappc2, Trex1, Trpa1, Trps1, Trpv4, Tshz1, Tshz3, Tslp, Ttl, Ttll1, Ttll13, Tubb2b, Tubb3, Tyk2, Unc13a, Unc80, Uncx, Vamp5,
Vegfa, Wfdc2, Wiz, Wnt5a, Wnt7b, Wwtr1, Xrcc2, Ybx1, Yy1, Zeb1, Zfand5, Zfhx4, Zfp35, Zim1, Zscan10, Zswim8
